Relations of Homo sapiens PIP4P1 in curated interaction databases, through Pathway Commons

PIP4P1 interacts with ACBD3 (IntAct) [PMID 23572552]; ARL8B (BioGRID) [PMID 35271311]; ASPH (BioGRID) [PMID 33961781]; BIRC6 (BioGRID) [PMID 33961781]; BLOC1S2 (BioGRID) [PMID 35271311]; BORCS5 (BioGRID) [PMID 35271311]; BORCS7 (BioGRID) [PMID 35271311]; CD81 (IntAct) [PMID 32900848]; CGAS (BioGRID) [PMID 30471916]; DFFB (BioGRID) [PMID 33961781]; EIF2B2 (BioGRID) [PMID 33961781]; EIF2B3 (BioGRID) [PMID 33961781]; EIF2B5 (BioGRID) [PMID 33961781]; EMC7 (BioGRID) [PMID 33961781]; EPN2 (IntAct/BioGRID) [PMID 32296183]; F10 (BioGRID) [PMID 33961781]; FAF2 (BioGRID) [PMID 26389662]; GATA4 (BioGRID) [PMID 35182466]; GLMN (IntAct/BioGRID) [PMID 26186194, 28514442]; GOLT1B (IntAct/BioGRID) [PMID 26496610]; HAUS7 (BioGRID) [PMID 26186194, 33961781]; HRAS (IntAct/BioGRID) [PMID 30194290]; HSPA8 (BioGRID) [PMID 32687490]; IFITM1 (BioGRID) [PMID 34709727]; IFITM3 (BioGRID) [PMID 34709727].
PIP4P1 interacts with IFT70B (IntAct/BioGRID) [PMID 27173435]; KAT5 (IntAct) [PMID 32814053]; KRAS (IntAct/BioGRID) [PMID 30194290]; LAMP1 (BioGRID) [PMID 35271311]; LAMP2 (BioGRID) [PMID 34079125]; LAMTOR1 (BioGRID) [PMID 34079125, 35271311, 36476874]; LAMTOR2 (BioGRID) [PMID 35271311]; LAMTOR3 (BioGRID) [PMID 35271311]; LAMTOR5 (BioGRID) [PMID 35271311]; LMBR1L (BioGRID) [PMID 31073040]; LMO3 (IntAct) [PMID 32814053]; MMGT1 (IntAct/BioGRID) [PMID 26496610]; NDUFB11 (BioGRID) [PMID 33961781]; NEDD4 (BioGRID) [PMID 33961781]; NFATC3 (IntAct/BioGRID) [PMID 35140242]; NPC1 (BioGRID) [PMID 33144569]; NRAS (IntAct/BioGRID) [PMID 30194290]; OC90 (BioGRID) [PMID 33961781]; OPALIN (BioGRID) [PMID 33961781]; PIN4 (BioGRID) [PMID 35271311]; PLEKHB2 (IntAct/BioGRID) [PMID 32296183]; PRKAG3 (BioGRID) [PMID 31900314]; RAB2A (BioGRID) [PMID 35271311]; RAB39B (BioGRID) [PMID 35271311]; RAB9A (IntAct/BioGRID) [PMID 29568061, 34079125].
PIP4P1 interacts with RIC3 (BioGRID) [PMID 26186194]; RILPL1 (IntAct/BioGRID) [PMID 32296183]; RNF13 (BioGRID) [PMID 33961781]; RNF213 (BioGRID) [PMID 33961781]; SAMD1 (IntAct/BioGRID) [PMID 26496610]; SCAMP1 (BioGRID) [PMID 35271311]; SCGN (BioGRID) [PMID 33961781]; SETDB1 (IntAct) [PMID 32814053]; SLC10A6 (IntAct/BioGRID) [PMID 32296183]; SLC1A1 (BioGRID) [PMID 33961781]; SLC6A15 (BioGRID) [PMID 35271311]; SPAG9 (BioGRID) [PMID 33961781]; SPPL2B (BioGRID) [PMID 33961781]; TBC1D9B (IntAct/BioGRID) [PMID 26186194, 28514442, 33961781]; TMEM106B (BioGRID) [PMID 35271311]; TMEM171 (BioGRID) [PMID 33961781]; TMEM63A (BioGRID) [PMID 33961781]; TPD52 (BioGRID) [PMID 33961781, 35271311]; TPD52L2 (BioGRID) [PMID 35271311]; TRIM67 (BioGRID) [PMID 36215168]; TYRO3 (IntAct/BioGRID) [PMID 35384245]; VPS13C (BioGRID) [PMID 35271311]; WWP1 (BioGRID) [PMID 31340145]; YAP1 (IntAct/BioGRID) [PMID 35044719]; YWHAG (IntAct) [PMID 32814053].
PIP4P1 interacts with ZNFX1 (BioGRID) [PMID 33961781].